RFX3 (regulatory factor X3) (part 2 of 3)
Homo sapiens, UniBind robust binding sites

Method: ChIP-seq peaks with a well-placed motif match, within 1000 bases of a transcription start site; from most of the collection's experiments

Genes with a site, most supported first, continued:
CELF6, ARIH1, ENSG00000261423, BBS4, HIGD2B, UBL7, UBL7-DT, CLK3, AC100835.1, EDC3, FAM219B, Metazoa_SRP, NEIL1, ENSG00000275645, SIN3A, CIMAP1C, FBXO22, ETFA, SCAPER, TSPAN3, PEAK1, HMG20A, SKIC8, AC090607.5, IREB2,
PSMA4, RASGRF1-AS1, ST20-MTHFS, ENSG00000259642, ENSG00000288604, CFAP161, EFL1, SAXO2, RPS17, ENSG00000278013, ENSG00000284803, ENSG00000176700, ENSG00000291159, ENSG00000254779, LOC105370947, WDR73, AC012291.2, AKAP13, MIR7706, ISG20, ABHD2, AC013565.3, RNU7-195P, FANCI, POLG,
POLG-DT, WDR93, PEX11A, AP3S2, IDH2, SEMA4B, GDPGP1, CIB1, ENSG00000284626, TTLL13, ENSG00000261147, NGRN, ENSG00000275674, ZNF774, IQGAP1, UNC45A, VPS33B, VPS33B-DT, AC068831.6, ENSG00000284946, ENSG00000272888, ENSG00000289200, CHD2, MIR3175, AC012409.1,
NR2F2-AS1, NR2F2, ARRDC4, MEF2A, LINS1, ASB7, SELENOS, POLR3K, SNRNP25, MPG, LUC7L, FAM234A, MRPL28, NME4, RAB11FIP3, PIGQ, ENSG00000282907, RAB40C, WFIKKN1, WDR90, ENSG00000228201, METRN, BAIAP3, PERCC1, CLCN7,
ENSG00000278987, RPS2, ENSG00000255198, ENSG00000255513, SNORA78, TBL3, ENSG00000277602, GFER, ZNF598, E4F1, ECI1, ABCA3, ABCA17P, CCNF, ELOB, AC092117.1, FLYWCH2, FLYWCH1, PAQR4, LOC124900372, LOC124903629, ZNF200, NAA60, ZNF597, IFT38,
VASN, DNAJA3, C16orf96, MGRN1, DNAAF8, ANKS3, ZNF500, EEF2KMT, AC026458.2, METTL22, ABAT, ENSG00000140650, TMEM186, HAPSTR1, AC012178.1, ENSG00000261617, RSL1D1, ENSG00000263307, GSPT1, SNX29, NPIPB2, ERCC4, ABCC6P2, ENSG00000290943, PDXDC1,
AC138932.5, PKD1P6, AC126763.1, MIR3180-4, AC026401.2, ABCC6, AC136624.1, ARL6IP1, ENSG00000260342, TMC7, COQ7, COQ7-DT, ITPRIPL2, ENSG00000261427, SYT17, CCP110, KNOP1, IQCK, GPRC5B, THUMPD1, REXO5, ERI2, LYRM1, DCUN1D3, DNAH3,
LDAF1, ANKS4B, LOC105371123, CRYM, ABCA15P, ENSG00000283421, SMG1P3, ENSG00000291073, ENSG00000258186, METTL9, VWA3A, LOC105371129, EEF2K, POLR3E, SMG1P1, RRN3P3, ENSG00000291060, COG7, LOC124903667, GGA2, UBFD1, EARS2, NDUFAB1, RBBP6, LINC01567,
TNRC6A, ARHGAP17, AC133552.5, LCMT1, LCMT1-AS1, KDM8, IL4R, AC106739.1, KATNIP, GTF3C1, XPO6, SGF29, AC020765.2, ATXN2L, AC145285.3, AC145285.6, NFATC2IP, SPNS1, ENSG00000261067, ENSG00000284685, QPRT, SPN, KIF22, PRRT2, ENSG00000238045,
ENSG00000280893, TAOK2, HIRIP3, INO80E, LOC112694756, ALDOA, AC093512.1, PPP4C, TBX6, MAPK3, ZNF48, ZNF771, ZNF768, ENSG00000278922, ZNF747, ZNF747-DT, ENSG00000261459, ZNF764, ZNF688, AC002310.2, ZNF689, ENSG00000289491, ENSG00000260113, SRCAP, SRCAP-AS1,
PHKG2, RNF40, CFAP119, ENSG00000280211, MIR762HG, MIR4519, FBXL19, FBXL19-AS1, ORAI3, ENSG00000261487, ZNF668, ZNF646, VKORC1, BCKDK, FUS, AC074050.2, CLUHP3, KRABD5, ZNF267, ORC6, HDIP1, DNAJA2, DNAJA2-DT, ABCC11, SIAH1,
N4BP1, ENSG00000289119, HEATR3, ENSG00000259843, CYLD, MIR3181, LOC107984901, CHD9, RPGRIP1L, FTO, BBS2, MT1E, HERPUD1, CPNE2, RSPRY1, PSME3IP1, ARL2BP, CIAPIN1, COQ9, POLR2C, CCDC102A, ADGRG1, DRC7, KATNB1, ENSG00000288753,
KIFC3, LOC388282, CFAP20, ENSG00000260927, CFAP263, CNOT1, ENSG00000246898, ENSG00000260851, CBFB, FBXL9P, TMEM208, TPPP3, ZDHHC1, ATP6V0D1, ATP6V0D1-DT, RIPOR1, ACD, PARD6A, ENKD1, C16orf86, GFOD2, TSNAXIP1, RANBP10, PSKH1, SMPD3,
AC099521.3, ZFP90, VPS4A, CYB5B, NQO1, NQO1-DT, WWP2, PDXDC2P-NPIPB14P, PDXDC2P, ENSG00000290709, EXOSC6, AARS1, DDX19B, DDX19A, DDX19A-DT, ST3GAL2, FCSK, ENSG00000260156, HYDIN, CMTR2, LOC102723786, ZNF23, ENSG00000247324, ZNF19, TAT-AS1,
AP1G1, ATXN1L, HP, HPR, DHX38, TXNL4B, ZFHX3-AS1, LINC01572, PSMD7, PSMD7-DT, AC009053.2, PDPR2P, RFWD3, TMPOP2, WDR59, ZNRF1, LDHD, CFDP1, AC009163.7, TMEM170A, ENSG00000261717, ENSG00000291051, TMEM231, AC025287.2, GABARAPL2,
RNA5SP430, ENSG00000261313, WWOX, DYNLRB2, ENSG00000259867, CMC2, CENPN, ENSG00000286221, C16orf46, ENSG00000245059, PKD1L2, GAN, MPHOSPH6, ENSG00000261029, OSGIN1, MBTPS1, ENSG00000260018, HSDL1, DNAAF1, MEAK7, ENSG00000261471, KLHL36, USP10, CIBAR2, COX4I1,
EMC8, MTHFSD, FLJ30679, C16orf95, C16orf95-DT, FBXO31, MAP1LC3B, ZCCHC14, ZCCHC14-DT, ENSG00000260498, AC126696.1, BANP, ZFPM1, ZC3H18, ENSG00000289151, CYBA, MVD, SNAI3-AS1, GALNS, TRAPPC2L, ZNF778, ZNF778-DT, ANKRD11, ENSG00000197912, RPL13,
ENSG00000200084, CHMP1A, SPATA33, CDK10, LINC02166, VPS9D1, ZNF276, FANCA, TCF25, CENPBD1P, AFG3L1P, DRC4, LIAT1, LOC105371430, VPS53, TIMM22, ABR, YWHAE, CRK, PITPNA, MIR22HG, AC099684.3, DPH1, OVCA2, AC090617.10,
MIR212, MIR132, SMG6, SRR, SGSM2, TSR1, ENSG00000289388, METTL16, CCDC92B, RAP1GAP2, ASPA, ENSG00000263312, ZZEF1, CYB5D2, ANKFY1, GGT6, PSMB6, PFN1, ZNF594, ZNF594-DT, DERL2, MIS12, SMIM48, TXNDC17, KIAA0753,
LOC122526780, MED31, C17orf100, TEKT1, ALOX12P2, ASGR2, DLG4, DVL2, EIF5A, NEURL4, KCTD11, TMEM95, AC026954.3, TMEM102, CD68, WRAP53, TP53, DNAH2, ENSG00000288748, ENSG00000288929, KDM6B, CYB5D1, NAA38, ENSG00000280046, RNF227,
CNTROB, TRAPPC1, AC129492.2, TMEM107, ENSG00000266824, CTC1, PFAS, SLC25A35, MYH10, CCDC42, USP43, AC118755.2, DNAH9, HS3ST3B1, TVP23C, TVP23C-CDRT4, ZNF286A, ENSG00000255104, TTC19, ZSWIM7, AC002553.1, UBB, SNHG29, ENSG00000277108, SNORD49A,
ZNF624, AC098850.2, PLD6, COPS3, MED9, PEMT, AC020558.1, SREBF1, DRC3, TOM1L2, ALKBH5, FLII, TVP23B, PRPSAP2, ENSG00000263934, B9D1, AC124066.1, MAPK7, DHRS7B, TMEM11, TMEM11-DT, WSB1, MIR4522, TNFAIP1, IFT20,
VTN, SLC46A1, AC015917.2, RPL23A, SNORD42B, TLCD1, AC010761.6, TRAF4, AC010761.2, FLOT2, AC024267.6, SEZ6, ANKRD13B, CPD, GOSR1, AC005562.1, AC127024.2, ENSG00000264538, ENSG00000290928, TEFM, RAB11FIP4, ZNF207, MIR632, PSMD11, RFFL,
NLE1, PEX12, AP2B1, TAF15, AC015849.2, LOC105371749, GGNBP2, MRM1, AATF, AC243571.2, DDX52, SOCS7, ARHGAP23, SRCIN1, PCGF2, PSMB3, CWC25, MIR4727, ERBB2, PGAP3, GRB7, IKZF3, PSMD3, NR1D1, WIPF2,
CDC6, RARA, ENSG00000287644, CCR7, SMARCE1, AC073508.3, ENSG00000264488, KRT19, ENSG00000278954, EIF1, P3H4, FKBP10, NT5C3B, KLHL10, ODAD4, NKIRAS2, DNAJC7, STAT5B, NAGLU, ENSG00000266929, COASY, CNTD1, COA3, BECN1, PSME3,
MIR6781, G6PC1, PTGES3L-AARSD1, RUNDC1, PTGES3L, IFI35, RND2, BRCA1, NBR2, NBR1, ENSG00000267002, ENSG00000267340, ENSG00000279602, LINC00910, ENSG00000288909, DUSP3, PYY, NAGS, TMEM101, LSM12, G6PC3, HDAC5, HROB, EFTUD2, DNAAF19,
KIF18B, ENSG00000267334, NMT1, DCAKD, ACBD4, HEXIM2-AS2, ENSG00000233483, ENSG00000267278, MAP3K14, ENSG00000267446, PLEKHM1, CR936218.1, KANSL1, KANSL1-AS1, WNT3, GOSR2, ENSG00000261886, ENSG00000262633, KPNB1, KPNB1-DT, LRRC46, MRPL10, PNPO, ENSG00000234494, ENSG00000263798,
CBX1, TTLL6, CALCOCO2, UBE2Z, IGF2BP1, AC091133.3, NXPH3, SLC35B1, AC015795.1, LRRC59, ANKRD40, LUC7L3, TOB1, TOB1-AS1, COX11, STXBP4, HLF, TRIM25, AC015912.3, CUEDC1, ENSG00000264914, SRSF1, ENSG00000266086, MKS1, LPO,
LOC105371841, MTMR4, ENSG00000289147, PPM1E, TRIM37, LOC124904039, PRR11, SKA2, GDPD1, DHX40, CLTC, AC091271.1, VMP1, PTRH2, RNU6-450P, HEATR6, ENSG00000267416, USP32, BCAS3, BRIP1, INTS2, MARCHF10, MARCHF10-DT, CYB561, KCNH6,
DCAF7, ENSG00000288894, STRADA, PRR29, TEX2, POLG2, CEP95, LRRC37A3, RGS9, CEP112, APOH, PSMD12, KPNA2, AMZ2, AC005332.1, AC007780.1, WIPI1, PRKAR1A, SOX9, SOX9-AS1, ENSG00000288605, ENSG00000227036, ENSG00000266501, COG1, RPL38,
GPRC5C, RAB37, NHERF1, ENSG00000266036, MIR3615, NAT9, SLC38A12, JPT1, MIF4GD, MIF4GD-DT, SLC25A19, TMEM94, SMIM5, ERLN, RECQL5, SAP30BP, H3-3B, UNK, MIR4738, FBF1, ACOX1, TEN1, TEN1-CDK3, EXOC7, FOXJ1,
RNF157-AS1, UBALD2, AANAT, UBE2O, CYGB, AC015802.5, LOC105274304, MXRA7, JMJD6, METTL23, ENSG00000267168, MFSD11, SRSF2, MIR636, SEPTIN9, TK1, AFMID, ENSG00000267737, PGS1, CYTH1, USP36, TIMP2, CEP295NL, AC100788.1, C1QTNF1-AS1,
CBX8, CCDC40, TBC1D16, EIF4A3, ENSG00000279259, ENDOV, RNF213-AS1, AC120024.1, RPTOR, ENSG00000289764, TEPSIN, NDUFAF8, ACTG1, NPLOC4, TSPAN10, HGS, ARL16, ARHGDIA, ANAPC11, ALYREF, PCYT2, SIRT7, MAFG, MILIP, PYCR1,
DCXR, DCXR-DT, FASN, CCDC57, CSNK1D, ENSG00000287737, AC132872.1, LINC01970, NARF, NARF-AS2, RAB40B, ENSG00000289945, TBCD, QTGAL, THOC1, ENSG00000263884, CLUL1, ENOSF1, NDC80, METTL4, LPIN2, TGIF1, AP002478.2, VAPA, MPPE1,
AP001269.4, ANKRD62, LOC100533852, SEH1L, RNMT, MIMS1, RNU6-316P, SNRPD1, ENSG00000265758, SS18, DSC2, ENSG00000265888, TTR, TRAPPC8, AC009831.1, RNF138, ENSG00000265008, GAREM1, LOC112268208, MAPRE2, ZNF397, ZNF24, ZNF396, RMP24, ENSG00000278986,
LINC01902, PIK3C3, ATP5F1A, HAUS1, KATNAL2, DYM, RPL17-C18orf32, RPL17, SNORD58B, ACAA2, SCARNA17, ENSG00000252139, ENSG00000267322, MYO5B, CFAP53, MBD1, CXXC1, SKA1, MEX3C, MBD2, POLI, ENSG00000277324, WDR7, TXNL1, NARS1,
RELCH, PIGN, VPS4B, TMX3, TIMM21, FBXO15, AC090398.2, CNDP2, ZNF407, ZNF407-AS1, AC123786.3, HSBP1L1, PARD6G-AS1, TPGS1, ENSG00000266933, BSG, ENSG00000267751, POLRMT, MISP, MED16, RNU6-9, GRIN3B, TMEM259, RNU6-2, MIDN,
ENSG00000288704, CIRBP, CIRBP-AS1, APC2, REEP6, PCSK4, REXO1, AC012615.4, ADAT3, SCAMP4, CSNK1G2, MKNK2, IZUMO4, MOB3A, AP3D1, LINGO3, SPPL2B, LSM7, TIMM13, GADD45B, AC092068.2, SGTA, THOP1, ZNF555, ZNF556,
ZNF57, ZNF77, ENSG00000288906, FZR1, HMG20B, CACTIN, MRPL54, MAP2K2, SIRT6, ANKRD24, STAP2, CHAF1A, UBXN6, AC011498.1, PLIN5, ENSG00000267408, TIPE1, FEM1A, AC005523.1, PLIN3, UHRF1, LOC105372253, RPL36, HSD11B1L, MICOS13,
FUT5, NDUFA11, ENSG00000267740, RANBP3, RANBP3-DT, RFX2, ALKBH7, GTF2F1, ENSG00000214347, MIR6790, MCOLN1, EVI5L, PRR36, LRRC8E, SNAPC2, AC010336.2, CTXN1, ENSG00000269139, ZNF266, ENSG00000287275, ZNF121, PIN1, PIN1-DT, PPAN, PPAN-P2RY11,
EIF3G, MIR4322, RAVER1, AC114271.1, TYK2, CDC37, MIR1181, PDE4A, CDKN2D, ILF3, ILF3-DT, QTRT1, DNM2, MIR638, YIPF2, TIMM29, SPC24, ANGPTL8, CCDC159, SWSAP1, PRKCSH, ODAD3, ZNF653, ENSG00000267477, ECSIT,
ZNF627, ZNF823, ZNF491, AC008543.5, ZNF700, ENSG00000267179, ZNF433, ZNF433-AS1, ENSG00000257355, ZNF878, ZNF20, ZNF44, ZNF799, ENSG00000268744, ZNF443, ENSG00000268870, ZNF709, ENSG00000269755, DHPS, ENSG00000285589, FBXW9, GET3, FARSA, CALR, TRMT1,
AC011446.3, YJU2B, DCAF15, RFX1, AC022098.4, PALM3, ADGRE5, TECR, DNAJB1, MIR639, ADGRE3, ZNF333, AKAP8, AC005785.1, AKAP8L, WIZ, MIR1470, AP1M1, AC020911.3, KLF2, C19orf44, CALR3, CHERP, AC008764.6, SLC35E1,
LOC105372295, ABHD8, MRPL34, GTPBP3, BST2, BISPR, MVB12A, AC010319.3, SLC27A1, PGLS, PGLS-DT, B3GNT3, ARRDC2, ENSG00000273654, MAST3, PIK3R2, ENSG00000268173, ENSG00000269145, IFI30, IQCN, JUND, MIR3188, LRRC25, SSBP4, REX1BD,
CRTC1, SLC25A42, ENSG00000064489, RFXANK, ENSG00000213999, BORCS8, ENSG00000280282, GATAD2A, ATP13A1, ENSG00000266904, ZNF56P, ZNF493, ZNF100, ENSG00000269107, ENSG00000283201, AC092329.4, ZNF254, AC092279.1, PDCD5, CEP89, FAAP24, GPATCH1, AC008738.1, ENSG00000289378, CEBPG,
LSM14A, AC010504.1, UBA2, LOC124904695, ZNF181, AC020910.5, ZNF599, GRAMD1A, HPN, FXYD7, USF2, RBM42, U2AF1L4, ENSG00000188223, PSENEN, ENSG00000267120, PROSER3, PRODH2, APLP1, SYNE4, TBCB, POLR2I, ENSG00000279504, ZFP14, ENSG00000266973,
ZNF529, ZNF529-AS1, ZNF790-AS1, ZNF790, ZNF875, ZNF570, ZNF569, ZNF540, ZNF571, ZNF607, ENSG00000267552, ZNF573, ENSG00000267422, CATSPERG, AC005625.1, PSMD8, HNRNPL, FBXO17, AC011455.6, PAK4, GMFG, SAMD4B, AC011445.2, PAF1, MED29,
PLEKHG2, SUPT5H, TIMM50, EID2B, AC011500.3, PSMC4, ZNF546, ZNF780A, AC005614.1, ENSG00000269749, CCNP, AKT2, PLD3, C19orf47, SERTAD1, AC010271.2, SERTAD3, SHKBP1, LTBP4, COQ8B, SNRPA, ACTMAP, EGLN2, HNRNPUL1, B9D2,
TMEM91, AC011462.3, RPS19, DEDD2, ZNF526, GSK3A, ENSG00000279539, ERF, ENSG00000268643, CIC, CEACAM1, PHLDB3, XRCC1, PINLYP, ZNF576, IRGQ, SRRM5, ZNF428, ZNF230, ZNF230-DT, ZNF284, ZNF225-AS1, ZNF225, ZNF234, ENSG00000289428,
ZNF112, ENSG00000224366, CEACAM16-AS1, NECTIN2, TOMM40, ENSG00000267282, APOC2, CLASRP, FOSB, ERCC1, OPA3, EML2-AS1, EML2, QPCTL, SNRPD2, ENSG00000279407, SIX5, DMWD, IRF2BP1, MYPOP, CCDC61, PPP5C, ENSG00000269151, PNMA8C, PNMA8A,
CALM3, PPP5D1P, STRN4, FKRP, SLC1A5, AC008622.2, AP2S1, SAE1, KPTN, ENSG00000268061, NOP53, AC011466.1, CARD8, CARD8-AS1, ZNF114, ENSG00000268186, SYNGR4, TMEM143, GRWD1, CYTH2, LOC105372430, LMTK3, SPHK2, RPL18, LOC105372432,
PPP1R15A, NUCB1, GYS1, RUVBL2, CGB7, ENSG00000283251, SNRNP70, PPFIA3, C19orf73, SNORD33, SNORD35A, SNORD32A, SNORD34, RPS11, RRAS, AP2A1, LOC105372435, FUZ, MED25, PNKP, IL4I1, ATF5, NUP62, LOC124904802, VRK3,
ZNF473, NR1H2, JOSD2, ASPDH, CTU1, ETFB, AC008750.5, LIM2, ENSG00000268889, ZNF615, ZNF432, AC011468.5, PPP2R1A, ZNF480, AC010320.3, ZNF808, ZNF321P, ZNF813, ENSG00000270347, MYADM, PRKCG, NDUFA3, OSCAR, LENG1, ENSG00000224579,
LENG8, LENG8-AS1, LENG9, PPP1R12C, DNAAF3, LOC124904795, SYT5, HSPBP1, KMT5C, AC020922.4, TMEM190, RPL28, NAT14, ZNF579, ZNF581, U2AF2, EPN1, AC008735.2, ZNF787, ZNF444, ZSCAN5A, ZSCAN5A-AS1, PEG3, MIMT1, ZIM2,
ZNF304, AC005261.2, ZNF548, ENSG00000269533, ZNF772, ENSG00000268163, ENSG00000268266, ZNF773, ZNF549, ZNF530, ZNF134, ZNF211, ZNF551, ENSG00000269026, ZNF776, ZNF552, ZNF606, ZNF606-AS1, ERVK3-1, ZSCAN22, LOC105372480, ZNF497, ENSG00000252211, ENSG00000268230, ENSG00000269054,
ZNF837, RPS5, MIR4754, ZNF584, ENSG00000232098, ZNF324B, ZNF324, ZNF446, AC012313.7, ZBTB45, ENSG00000267858, MZF1, RPL23AP79, FAM110C, SH3YL1, ACP1, TMEM18, TMEM18-DT, TRAPPC12, RPS7, LOC124907726, ENSG00000289136, U91324.1, ID2, ID2-AS1,
YWHAQ, ENSG00000243491, TAF1B, ODC1, ENSG00000257135, FLJ33534, CIMIP5, GREB1, NBAS, DDX1, VSNL1, SMC6, GEN1, RDH14, TTC32, ENSG00000271991, WDR35, WDR35-DT, PUM2, RHOB, ENSG00000290108, AC012065.3, HS1BP3, AC115619.1, APOB,
SF3B6, FAM228B, PFN4, ENSG00000276087, CENPO, PTRHD1, DNAJC27, DNAJC27-AS1, ASXL2, SELENOI, ADGRF3, CIMIP2C, CENPA, MAPRE3, TMEM214, AGBL5, SLC5A6, ATRAID, EIF2B4, SNX17, PPM1G, IFT172, CCDC121, GPN1, SUPT7L,
SLC4A1AP, MRPL33, BABAM2, RBKS, AC104695.4, YPEL5, LCLAT1, SPAST, YIPF4, TTC27, HEATR5B, GPATCH11, NDUFAF7, CEBPZ, HNRNPLL, SRSF7, GEMIN6, DHX57, MORN2, SOS1, MAP4K3, MAP4K3-DT, COX7A2L, ZFP36L2, LINC01126,
THADA, DYNC2LI1, PREPL, CAMKMT, SIX3, SIX3-AS1, TTC7A, MCFD2, CALM2, ENSG00000273269, EPCAM, ENSG00000234690, MSH2, MSH6, FOXN2, LOC105374593, PPP1R21, ENSG00000272663, ERLEC1, ENSG00000115239, ACYP2, ENSG00000289065, CIMIP6, SPTBN1, AC092839.2,
EML6, RTN4, RPS27A, CLHC1, MTIF2, PRORSD1P, CFAP36, PPP4R3B-DT, PPP4R3B, PNPT1, SANBR, AHSA2P, USP34, USP34-DT, LOC107985767, ENSG00000289855, ENSG00000227361, FAM161A, ENSG00000289247, OTX1, MDH1, WDPCP, PELI1, MEIS1, ETAA1,
LINC01829, C1D, PNO1, DNAAF10, AAK1, ANXA4, MXD1, PCBP1, PCBP1-AS1, TIA1, ANKRD53, SPR, SFXN5, PRADC1, CCT7, ALMS1, ENSG00000285068, DGUOK, ENSG00000257800, WDR54, ENSG00000159239, C2orf81, RTKN, INO80B, INO80B-WBP1,
WBP1, MRPL53, PCGF1, LOC102724497, LOC102724482, LINC01293, MRPL19, CTNNA2, SUCLG1, ENSG00000289076, DNAH6, TMSB10, AC022210.2, TGOLN2, ENSG00000290110, AC062037.3, PARTICL, VAMP8, VAMP5, TMEM150A, ATOH8, ST3GAL5, ENSG00000232504, IMMT, AC009309.1,
KDM3A, RNF103, CD8A, ENSG00000266931, ANAPC1P2, RPIA, EIF2AK3, TMEM127, FER1L5, LMAN2L, CNNM4, ANKRD36, ACTR1B, LOC124900516, UNC50, COA5, MGAT4A, TSGA10, AC079447.1, C2orf15, TXNDC9, REV1, PDCL3, RPL31, AC016738.1,
RNF149, MIR5696, IL1R2, MRPS9, MRPS9-AS2, TSLIG2, ENSG00000272994, GCC2, LIMS1, GCC2-AS1, RANBP2, CCDC138, MALL, NPHP1, MTLN, BUB1, LOC105373554, BCL2L11, AC017002.6, POLR1B, CHCHD5, IL1RN, ZNG1B, RABL2A, RPL23AP7,
SLC35F5, AC110769.1, DDX18, CFAP221, TMEM177, PTPN4, EPB41L5, RALB, RNU4ATAC, ENSG00000265451, CLASP1, NIFK-AS1, NIFK, TSN, ERCC3, AC068282.1, AC068282.2, AC010976.1, SFT2D3, CCDC74B, SMPD4, MZT2B, VMA22, IMP4, FAM168B,
PLEKHB2, CCDC74A, AC097532.2, AC097532.3, MAP3K19, RAB3GAP1, R3HDM1, ZRANB3, UBXN4, HNMT, KYNU, ENSG00000229143, ACVR2A, EPC2, MMADHC, MMADHC-DT, ARL5A, UPP2, PKP4, CCDC148, BAZ2B-AS1, TANK, ENSG00000224467, PSMD14, PSMD14-DT,
FIGN, COBLL1, AC019197.1, TTC21B, BBS5, ENSG00000251569, FASTKD1, PPIG, PHOSPHO2, CFAP210, ENSG00000213160, SSB, ERICH2, ENSG00000234350, GORASP2, DCAF17, METTL8, DYNC1I2, SLC25A12, HAT1, DLX2, DLX2-DT, LOC105373742, CIRSR, SCRN3,
CHN1, RNU6-1290P, LNPK, HAGLR, MTX2, NFE2L2, AC079305.1, IFT70B, IFT70A, RBM45, PRKRA, CERKL, DNAJC10, ZSWIM2, WDR75, ENSG00000288866, PMS1, ORMDL1, SLC39A10, DNAH7, PGAP1, SF3B1, FTCDNL1, TYW5, MAIP1,
SPATS2L, SGO2, NIF3L1, PPIL3, CASP10, CASP8, FLACC1, STRADB, TRAK2, TMEM237, AC007279.2, ALS2, NOP58, BMPR2, ENSG00000289490, ICA1L, NBEAL1, ABI2, ENSG00000225216, INO80D, ENSG00000227946, FASTKD2, MDH1B, RPL9P14, IDH1,
IDH1-AS1, LANCL1, ENSG00000288732, SPAG16, ENSG00000196096, TMBIM1, PNKD, CATIP, CTDSP1, AC021016.3, RNF25, STK36, TTLL4, CNPPD1, RETREG2, ENSG00000290093, ABCB6, ANKZF1, ATG9A, STK16, GLB1L, PTPRN, STK11IP, ACSL3, WDFY1,
ENSG00000286239, MRPL44, MFF, MFF-DT, CCL20, DAW1, TRIP12, FBXO36, ENSG00000279964, GCSIR, PSMD1, ARMC9, PTMA, COPS7B, DIS3L2, EIF4E2, TIGD1, MIR5001, GIGYF2, INPP5D, ATG16L1, COPS8, COPS8-DT, RAB17, RAB17-DT,
PER2, IFT54, ASB1, AC016999.1, NDUFA10, CROCC2, MTERF4, ENSG00000289253, PPP1R7, PASK, HDLBP, SEPTIN2, BOK, LOC105373974, RNA5SP122, ATG4B, THAP4, LINC03100, ENSG00000291147, AL034548.1, C20orf96, NRSN2, NRSN2-AS1, TRIB3, SRXN1,
FAM110A, PSMF1, AL110114.1, SDCBP2, SDCBP2-AS1, NSFL1C, ENSG00000226644, ENSG00000286022, AL121899.4, NOP56, MIR1292, IDH3B, ENSG00000228293, MRPS26, UBOX5, FASTKD5, ITPA, ENSG00000289494, ADISSP, SPEF1, AP5S1, PANK2, ENSG00000229539, SMOX, PRNP,
CDS2, PCNA, LINC00654, ENSG00000225640, GPCPD1, SHLD1, TRMT6, MCM8, ENSG00000286235, CRLS1, MCM8-AS1, FERMT1, TMX4, ENSG00000229766, ANKEF1, SNAP25, SNAP25-AS1, MKKS, SLX4IP, JAG1, BTBD3, LOC102606466, AL133331.1, SPTLC3, TASP1,
SNRPB2, AL034428.1, BFSP1, DSTN, SNORD17, DZANK1, POLR3F, SEC23B, RIN2, AL121761.1, NAA20, CFAP61, CRNKL1, KIZ, XRN2, AL117332.1, LOC284788, FOXA2, ENSG00000279164, NXT1, LINC01431, GZF1, PYGB, ENSG00000175170, HM13,
ID1, ENSG00000289875, BCL2L1, TTLL9, TM9SF4, KIF3B, ENSG00000287850, LOC101929698, NOL4L, NOL4L-AS1, BPIFB2, CDK5RAP1, ENSG00000288878, CBFA2T2, NECAB3, AL121906.1, ZNF341, LOC124904890, CHMP4B, ZNF341-AS1, EIF2S2, AHCY, NCOA6, TRPC4AP, MMP24,
ENSG00000235214, EIF6, GDF5, CEP250, ERGIC3, CPNE1, RBM12, LOC124904972, PHF20, AL035420.1, NORAD, AL035420.3, TGIF2, DLGAP4-AS1, RAB5IF, DSN1, SAMHD1, RPN2, MANBAL, IFT52, Z98752.4, OSER1, OSER1-DT, HNF4A, R3HDML-AS1,
PKIG, LINC01260, AL118522.1, YWHAB, AL008725.1, TOMM34, STK4, STK4-DT, SDC4, SYS1, SYS1-DBNDD2, DBNDD2, PIGT, DNTTIP1, WFDC3, ACOT8, ZSWIM3, ZSWIM1, PLTP, NCOA5, AL357558.3, DDX27, SNORD12, ENSG00000277967, B4GALT5,
SPATA2, AL161937.1, LINC01273, CEBPB, CEBPB-AS1, LINC01270, PTPN1, RIPOR3-AS1, DPM1, MOCS3, NFATC2, ATP9A, AURKA, CSTF1, RTF2, RAE1, STX16, STX16-NPEPL1, GNAS, AL389889.2, LSM14B, ENSG00000289236, MTG2, ENSG00000289537, ADRM1,
TCFL5, ENSG00000236527, DIDO1, GID8, AL096828.6, NKAIN4, ARFGAP1, FNDC11, RTEL1, UCKL1, PRPF6, TCEA2, OPRL1, LKAAEAR1, IQSEC3P3, CXADR, BTG3-AS1, MRPL39, ATP5PF, GABPA, USP16, AF129075.2, SOD1, ENSG00000234509, URB1,
ENSG00000256073, CFAP298, CFAP298-TCP10L, SYNJ1, PAXBP1-AS1, PAXBP1, EPCIP-AS1, EPCIP, DNAJC28, GART, SON, ITSN1, CRYZL1, ENSG00000237945, LOC124905013, ENSG00000159216, SETD4, ENSG00000236677, MORC3, AP000692.2, AP001432.1, VPS26C, AP001412.1, DYRK1A, AP001437.1,
AP001437.2, LOC101928398, ENSG00000205622, BRWD1, ENSG00000255568, GET1, GET1-SH3BGR, LCA5L, SH3BGR, FAM3B, MX1, LINC00112, LINC00479, ZNF295-AS1, ZBTB21, RSPH1, RSPH1-DT, NDUFV3, HSF2BP, RRP1B, RRP1, ENSG00000288593, CFAP410, AP001062.2, POFUT2,
ENSG00000223768, ENSG00000288885, LOC101928796, PRMT2, BCL2L13, LINC00528, CLTCL1, ENSG00000287146, HIRA, MRPL40, UFD1-AS1, C22orf39, TXNRD2, COMT, ENSG00000188280, SERPIND1, THAP7, THAP7-AS1, ENSG00000284060, P2RX6, ENSG00000284130, LRRC74B, ENSG00000206145, ENSG00000290799, UBE2L3,
SDF2L1, IGLVV-66, ENSG00000253889, RSPH14, RAB36, ZNF70, C22orf15, MIF, CABIN1, ENSG00000225098, SNRPD3, GUCD1, GGT1, KIAA1671, HPS4, TFIP11, TFIP11-DT, NIPSNAP1, NF2, SF3A1, CCDC157, GAL3ST1, PES1, DUSP18, SMTN
